Gene set: lysophospholipid
Species: Homo sapiens
Database: Harmonizome dataset GeneRIF Biological Term Annotations
Set type: biological term
Association: gene-biological term associations from literature-supported statements describing functions of genes
Measurement: association by literature curation

Genes (11):
- CCL2 (C-C motif chemokine ligand 2)
- CXCL8 (C-X-C motif chemokine ligand 8)
- CYP1A2 (cytochrome P450 family 1 subfamily A member 2)
- CYP2E1 (cytochrome P450 family 2 subfamily E member 1)
- GPR35 (G protein-coupled receptor 35)
- GPR55 (G protein-coupled receptor 55)
- IL1B (interleukin 1 beta)
- LCLAT1 (lysocardiolipin acyltransferase 1)
- LPCAT1 (lysophosphatidylcholine acyltransferase 1)
- LPCAT3 (lysophosphatidylcholine acyltransferase 3)
- P2RY10 (P2Y receptor family member 10)
